Malignant neoplasm of body of stomach
Homo sapiens, Enrichr library DisGeNET

Set type: genes associated with a disease
Resource: https://www.disgenet.org

Genes (10):
- ANXA1 (annexin A1)
- BIRC5 (baculoviral IAP repeat containing 5)
- CDKN1A (cyclin dependent kinase inhibitor 1A)
- CDKN2A (cyclin dependent kinase inhibitor 2A)
- IL6ST (interleukin 6 cytokine family signal transducer)
- MMP2 (matrix metallopeptidase 2)
- MMP9 (matrix metallopeptidase 9)
- SPARC (secreted protein acidic and cysteine rich)
- TFF1 (trefoil factor 1)
- TXNIP (thioredoxin interacting protein)
